# folic acid-containing compound metabolic process

Organism: Aspergillus nidulans FGSC A4
Source: Gene Ontology annotations
Aspect: biological process
Evidence codes: IEA electronic annotation

The chemical reactions and pathways involving a folic acid-containing compound, i.e. any of a group of heterocyclic compounds based on the pteroic acid skeleton conjugated with one or more L-glutamic acid or L-glutamate units.

Genes annotated directly (2):
- ANIA_04979 (protein folA): involved in, IEA
- ANIA_02998 (C-1-tetrahydrofolate synthase): involved in, IEA

Further genes annotated to more specific terms (12):
- ANIA_10745 (serine hydroxymethyltransferase)
- ANIA_00495 (formyltetrahydrofolate deformylase)
- ANIA_03840 (tetrahydrofolate synthase)
- pabaA
- ANIA_01524 (methylenetetrahydrofolate dehydrogenase (NAD(+)))
- ANIA_06108 (dihydrofolate reductase)
- ANIA_06032 (trifunctional dihydropteroate synthetase/dihydrohydroxymethylpterin pyrophosphokinase/dihydroneopterin aldolase FOL1)
- ANIA_05883 (methylenetetrahydrofolate reductase (NAD(P)H) MET13)
- ANIA_04384 (dihydrofolate synthase)
- ANIA_08188 (GTP cyclohydrolase I)
- ANIA_03058 (glycine hydroxymethyltransferase SHM2)
- ANIA_08215 (methylenetetrahydrofolate reductase (NAD(P)H) MET12)

Identifier: GO:0006760
Synonyms: folate and derivative metabolic process; folate and derivative metabolism; folate-containing compound metabolic process; folate-containing compound metabolism; folic acid and derivative metabolic process; folic acid and derivative metabolism
Parent terms: is a modified amino acid metabolic process; is a pteridine-containing compound metabolic process
Child terms with annotated genes: folic acid-containing compound biosynthetic process (12); dihydrofolate metabolic process (2); tetrahydrofolate metabolic process (11); folic acid metabolic process (1); tetrahydrofolylpolyglutamate metabolic process (2)
